Organism: Macaca mulatta
Source: Gene Ontology annotations
Aspect: cellular component
Evidence codes: IEA electronic annotation

Genes annotated directly (2):
- KCND2: part of, IEA
- KCNIP2: part of, IEA

GO term: Kv4.2-KChIP2 channel complex
A voltage-gated potassium channel complex that contains the Kv channel interacting protein KChIP2 associated with the channel via interaction with the Kv alpha subunit 4.2.
Identifier: GO:0071193
Parent terms: is a voltage-gated potassium channel complex
